GO0048935 peripheral nervous system neuron development
Rattus norvegicus, miEAA, miRWalk GO mature

microRNAs (1):
- rno-miR-9a-5p
